# Aniline Compounds

Organism: Homo sapiens
Source: Harmonizome dataset CTD Gene-Chemical Interactions
Set type: chemical
Association: gene-chemical associations by manual literature curation
Measurement: association by literature curation

Genes (13):
AHR AR CASP3 CDKN1A CDKN1B CTSG ELANE ESR1 ESR2 GGT1 KLK3 NAT1 TERT

Link: http://ctdbase.org/detail.go?type=chem&acc=D000814
